# abnormal respiratory epithelium morphology

Organism: Homo sapiens
Source: Harmonizome dataset HPO Gene-Disease Associations
Set type: phenotype
Association: gene-phenotype associations by mapping disease genes to disease phenotypes
Measurement: association by data aggregation

Any structural anomaly of the pseudostratified ciliated epithelium that lines much of the conducting portion of the airway, including part of the nasal cavity and larynx, the trachea, and bronchi. (Human Phenotype Ontology, HP_0012253)

Genes (14):
- DNAAF1 (dynein axonemal assembly factor 1)
- RSPH4A (radial spoke head component 4A)
- DNAAF19 (dynein axonemal assembly factor 19)
- NME8 (NME/NM23 family member 8)
- DNAL1 (dynein axonemal light chain 1)
- DNAAF5 (dynein axonemal assembly factor 5)
- CCDC39 (coiled-coil domain 39 molecular ruler complex subunit)
- DNAAF11 (dynein axonemal assembly factor 11)
- CCDC40 (coiled-coil domain 40 molecular ruler complex subunit)
- DNAAF2 (dynein axonemal assembly factor 2)
- DNAI1 (dynein axonemal intermediate chain 1)
- RSPH9 (radial spoke head component 9)
- ODAD1 (outer dynein arm docking complex subunit 1)
- DNAAF3 (dynein axonemal assembly factor 3)

Link: http://compbio.charite.de/hpoweb/showterm?id=HP:0012253
